# lung non-small cell carcinoma

Organism: Rattus norvegicus
Source: Rat Genome Database disease ontology annotations
Further genes annotated only to more specific terms: 1850
Evidence codes: IEP expression pattern; ISO sequence orthology

A lung carcinoma that is characterized as any type of epithelial lung cancer other than small cell lung carcinoma.

Genes annotated directly (406):
- Abcb1a: ISO from CTD PMID:20627363 | treatment, ISO PMID:17534875
- Abcc2: treatment, ISO PMID:17534875
- Abl1: treatment, ISO PMID:26758680
- Ackr1: disease progression, ISO PMID:15214968
- Acvr1b: susceptibility, ISO PMID:22586632
- Ada (adenosine deaminase): ISO PMID:31375946
- Adam28: ISO PMID:21429053 | treatment, ISO PMID:22354764
- Adamts1: ISO from CTD PMID:19027488
- Ager: ISO PMID:15539404
- Akr1c1: ISO from CTD PMID:17094902
- Akt1: ISO PMID:21277552 | ameliorates, ISO PMID:32276600 | treatment, ISO PMID:23632475
- Akt3: disease progression, ISO PMID:19846969
- Alb: disease progression, ISO PMID:23778417
- Alk: ISO from CTD PMID:17625570
- Amd1: disease progression, ISO PMID:30650190
- Apaf1 (apoptotic peptidase activating factor 1): ISO PMID:28982084
- Apc: ISO from CTD PMID:18337602
- Areg: ISO from CTD PMID:15496427
- Arid1a: disease progression, ISO PMID:24566899 | treatment, ISO PMID:32791957
- Arid1b: treatment, ISO PMID:32791957
- Arpc5: ISO PMID:22089643
- Atf3: ISO from CTD PMID:17043644
- Atm: susceptibility, ISO PMID:17582598 | treatment, ISO PMID:23632475
- Aven: ISO from CTD PMID:15496427
- Axin1: disease progression, ISO PMID:19735876
- Axl: ISO from CTD PMID:22751098
- Bad: disease progression, ISO PMID:21918885; ISO PMID:24092988
- Bag6: susceptibility, ISO PMID:25884493
- Bambi (BMP and activin membrane-bound inhibitor): ISO PMID:20716422
- Bard1: disease progression, ISO PMID:21815143
- Bax: treatment, ISO PMID:23632475
- Bbc3 (Bcl-2 binding component 3): treatment, ISO PMID:23632475
- Bcl11a: severity, ISO PMID:23758992
- Bcorl1: severity, ISO PMID:26648304
- Bend4: ISO from CTD PMID:28722770
- Birc2 (baculoviral IAP repeat-containing 2): exacerbates, ISO PMID:27737687
- Birc3: ameliorates, ISO PMID:32905523 | exacerbates, ISO PMID:20959404; ISO PMID:27737687
- Birc5: ISO from CTD PMID:16382892
- Braf: ISO from ClinVar PMID:12068308; ISO PMID:20951313; ISO PMID:21277552
- Brca1: disease progression, ISO PMID:21575522; ISO PMID:23128816; ISO PMID:23335114 | treatment, ISO PMID:24443257
- Brd7: disease progression, ISO PMID:22008115
- Btk: ameliorates, ISO PMID:32623229
- Ca12: disease progression, ISO PMID:23910904
- Ca9: ISO from CTD PMID:30381462 | disease progression, ISO PMID:23910904
- Calr: ameliorates, ISO PMID:26842877; ISO PMID:29228584
- Casp3 (caspase 3): ISO PMID:16231180; ISO PMID:20661084
- Casp6: ISO PMID:16231180
- Casp7: ISO PMID:20661084
- Casp8: ISO from CTD PMID:20471133
- Casp9: ISO PMID:16231180; ISO PMID:17285546; ISO PMID:20661084; 1 more
- Cat: ISO from CTD PMID:11731445
- Cbl: ISO PMID:20126411
- Cblb: disease progression, ISO PMID:29707316 | treatment, ISO PMID:26732495
- Ccnb1: ISO from CTD PMID:34837450
- Ccnd1: disease progression, ISO PMID:18715616; ISO PMID:26055143; ISO PMID:9462706 | treatment, ISO PMID:16406195
- Ccnd2: ISO PMID:30227870; ISO PMID:31253987
- Ccne1: disease progression, ISO PMID:11212263
- Ccnh: ISO from CTD PMID:30705370
- Cd74 (CD74 molecule): ISO from CTD PMID:22919003
- Cd9: ISO from CTD PMID:17043644
- Cda: ISO PMID:18347182
- Cdh13 (cadherin 13): ISO PMID:11389090; ISO from CTD PMID:18337602
- Cdk4: disease progression, ISO PMID:24959380 | treatment, ISO PMID:24496383
- Cdk6: ISO PMID:27874949 | treatment, ISO PMID:23591808
- Cdkn1a: treatment, ISO PMID:23632475
- Cdkn1b: disease progression, ISO PMID:9500468
- Cdkn2a (cyclin-dependent kinase inhibitor 2A): ISO from CTD PMID:18337602
- Cdkn2b: disease progression, ISO PMID:11445839
- Cenpa: severity, ISO PMID:30008938
- Cert1: ISO from CTD PMID:15496427
- Chek2: ISO from ClinVar
- Chfr: ISO from CTD PMID:20705357
- Chga: ISO from CTD PMID:21595568
- Chi3l1: severity, ISO PMID:20564116
- Chrna3: disease progression, ISO PMID:22722785 | susceptibility, ISO PMID:21747048
- Chrna5: disease progression, ISO PMID:27050379
- Chrnb4: severity, ISO PMID:25172267
- Clptm1l (CLPTM1-like): ISO from CTD PMID:22675468 | disease progression, ISO PMID:24679952
- Cmpk1: severity, ISO PMID:21642870
- Col7a1: ISO from CTD PMID:30381462
- Coro1c: ISO from CTD PMID:15496427
- Csf1r: ISO PMID:24451080; ISO PMID:33428598 | ameliorates, ISO PMID:27486763 | severity, ISO PMID:28449811
- Csf3: ISO from CTD PMID:7692001
- Cst6: ISO from CTD PMID:17043644
- Ctdspl: ISO PMID:22491060
- Cttn: disease progression, ISO PMID:29986736 | severity, ISO PMID:23702379
- Cux1: exacerbates, ISO PMID:28405678
- Cxcr4: disease progression, ISO PMID:22977534
- Cycs: severity, ISO PMID:25578497 | treatment, ISO PMID:25578497
- Cyld: ISO from CTD PMID:17043644
- Cyp24a1: ISO PMID:17671213 | disease progression, ISO PMID:23435876 | exacerbates, ISO PMID:21169243; ISO PMID:29250167 | susceptibility, ISO PMID:25544771; ISO PMID:27669215; ISO PMID:29726119
- Cyp2e1: ISO from CTD PMID:16142352
- Dab2ip: disease progression, ISO PMID:31849482
- Dapk1: ISO from CTD PMID:11313923
- Ddr1: disease progression, ISO PMID:17299390
- Ddr2 (discoidin domain receptor tyrosine kinase 2): ISO PMID:17299390
- Deup1: ISO from CTD PMID:30705370
- Diablo: ISO PMID:16231180
- Dnai7 (dynein axonemal intermediate chain 7): ameliorates, ISO PMID:24860162
- Dnmt1: ISO PMID:32211850 | treatment, ISO PMID:32211850
- Dusp3: ISO from CTD PMID:15496427
- E2f1: ISO from CTD PMID:29754146 | disease progression, ISO PMID:12237873 | severity, ISO PMID:23543735 | treatment, ISO PMID:12358350; ISO PMID:28498400
- E2f2: ISO from CTD PMID:29754146
- E2f3: ISO from CTD PMID:29754146 | disease progression, ISO PMID:27557513
- E2f5: ISO from CTD PMID:29754146
- E2f6 (E2F transcription factor 6): ISO from CTD PMID:29754146
- E2f7: ISO from CTD PMID:29754146
- E2f8: ISO from CTD PMID:29754146
- Eef2: disease progression, ISO PMID:24377563
- Egf: ISO PMID:25992884 | treatment, ISO PMID:26927662
- Egfr (epidermal growth factor receptor): ISO from ClinVar PMID:15118073; ISO PMID:15118073; ISO PMID:20519133; 3 more | ameliorates, ISO PMID:31205511; ISO PMID:32276600 | severity, ISO PMID:11789762 | susceptibility, ISO PMID:21124077 | treatment, ISO PMID:27040853
- Egr1: resistance, ISO PMID:15774784
- Ehf: ameliorates, ISO PMID:41320721
- Eif4ebp1: treatment, ISO PMID:23632475
- Eml4: ISO from CTD PMID:17625570
- Eno1: ISO from CTD PMID:17094902
- Eno2: ISO from CTD PMID:21595568
- Epas1 (endothelial PAS domain protein 1): treatment, ISO PMID:21812995
- Ephx1: disease progression, ISO PMID:17273734
- Erbb2: ISO from ClinVar PMID:15457249; ISO PMID:21277552
- Erbb3: disease progression, ISO PMID:11789762 | treatment, ISO PMID:20364069
- Ercc1: ISO from CTD PMID:21553054 | disease progression, ISO PMID:23549037 | severity, ISO PMID:15140544; ISO PMID:16957145 | treatment, ISO PMID:24443257; ISO PMID:28924235
- Ercc2: disease progression, ISO PMID:25596702 | treatment, ISO PMID:28924235
- Ercc3: treatment, ISO PMID:25069034
- Ercc5: treatment, ISO PMID:24782167; ISO PMID:28924235
- Ercc6: treatment, ISO PMID:28924235
- Ergic3: ISO from CTD PMID:27588471
- Esr1: ISO PMID:19506903
- Ezh2: disease progression, ISO PMID:21539681; ISO PMID:23300840
- Fap: disease progression, ISO PMID:29415055
- Faslg: ISO from CTD PMID:21807637
- Fat1: ISO from CTD PMID:34390292 | treatment, ISO PMID:31085721
- Fbxo11: treatment, ISO PMID:31778188
- Fgf9: ISO from CTD PMID:19358281; ISO PMID:31884893 | severity, ISO PMID:24239165
- Fgfr1 (Fibroblast growth factor receptor 1): ISO from CTD PMID:22286583 | disease progression, ISO PMID:23806793
- Fgfr4 (fibroblast growth factor receptor 4): disease progression, ISO PMID:26045670 | severity, ISO PMID:23524567
- Fh: severity, ISO PMID:25576295
- Fhit: ISO from CTD PMID:11788890 | disease progression, ISO PMID:9635574; ISO PMID:9850082
- Fosl2: disease progression, ISO PMID:25375657
- Foxa1: ISO PMID:26909612; ISO from CTD PMID:32717239 | disease progression, ISO PMID:26658322
- Foxa2: ISO PMID:26658322
- Foxl2: ISO PMID:23599765
- Foxm1: ISO from CTD PMID:18345025
- Foxo3: ISO from CTD PMID:19380174
- Foxp1: ISO PMID:22491060 | severity, ISO PMID:35693292
- Frzb: ISO PMID:27623992
- Gc: susceptibility, ISO PMID:27669215
- Gclc: ISO from CTD PMID:15496427
- Gipr: ISO from CTD PMID:17094902
- Gnaq: disease progression, ISO PMID:24518087
- Gpr135: ISO from CTD PMID:28722770
- Gpx1: onset, ISO PMID:33474835 | treatment, ISO PMID:19347979
- Grik2: ISO from CTD PMID:30705370
- Grp: disease progression, ISO PMID:30146822
- Gstm2: ISO from CTD PMID:19900515
- Gstp1: ISO from CTD PMID:17094902; ISO PMID:18258609 | susceptibility, ISO PMID:19174490
- H19 (H19 imprinted maternally expressed transcript): disease progression, ISO PMID:30280776
- Hdac3: ISO PMID:24482232
- Hes1: ISO from CTD PMID:21994468
- Hif1a: ISO from CTD PMID:30381462 | treatment, ISO PMID:21812995
- Hnrnpa1: ISO PMID:20716340
- Hnrnpa2b1: susceptibility, ISO PMID:2846790
- Hs3st2: ISO PMID:27777637
- Hspa1a (heat shock protein family A (Hsp70) member 1A): disease progression, ISO PMID:22037874
- Hspa1b (heat shock protein family A (Hsp70) member 1B): disease progression, ISO PMID:22037874
- Htra1: exacerbates, ISO PMID:32878625
- Icam1: disease progression, ISO PMID:19949019
- Idh2: severity, ISO PMID:25576295
- Ikzf2: exacerbates, ISO PMID:26460798
- Ikzf3: exacerbates, ISO PMID:24823637
- Il10: ISO from CTD PMID:20471133
- Il18: ISO PMID:15955140
- Il1a: ISO PMID:19505916
- Il1b: susceptibility, ISO PMID:16126303
- Il1rn: susceptibility, ISO PMID:16126303
- Il6r: ISO from CTD PMID:22552503
- Il7: disease progression, ISO PMID:21159243
- Il7r: disease progression, ISO PMID:21159243 | susceptibility, ISO PMID:19505916
- Iqsec1 (IQ motif and Sec7 domain ArfGEF 1): ISO PMID:22491060
- Ireb2: disease progression, ISO PMID:28404645
- Irf1: ISO from ClinVar; ISO PMID:10395927
- Irs4: ISO PMID:33894221
- Itga9: ISO PMID:22491060
- Itgb1: ISO from CTD PMID:21478906; ISO PMID:28537888
- Itgb3: ISO PMID:19386436
- Itgb4: ISO from CTD PMID:27107458
- Jak1: disease progression, ISO PMID:28989534
- Jak2: treatment, ISO PMID:21325979; ISO PMID:25869210
- Jmjd6: ameliorates, ISO PMID:41320721
- Junb: severity, ISO PMID:29895215
- Kat2a: disease progression, ISO PMID:23543735
- Kdm1a: ISO from CTD PMID:22493729
- Kdm2a (lysine demethylase 2A): ISO PMID:24482232 | severity, ISO PMID:24200691
- Kdm3b: ISO PMID:18975135
- Kdm5a: severity, ISO PMID:25162518
- Kdm6a: exacerbates, ISO PMID:32879445
- Kdr (kinase insert domain receptor): ISO PMID:21481963 | disease progression, ISO PMID:16697074; ISO PMID:21724587; ISO PMID:25561764; 1 more | treatment, ISO PMID:12415261
- Keap1: ISO from CTD PMID:22684020
- Kif5b: ISO from CTD PMID:21757253
- Kit: ISO from CTD PMID:24688052
- Kmt2c: disease progression, ISO PMID:33665490
- Kmt2d: ISO PMID:25112956 | disease progression, ISO PMID:29627316; ISO PMID:33665490
- Kras: ISO from ClinVar PMID:11668624; ISO PMID:20951313; ISO from CTD PMID:21336183
- L1cam: disease progression, ISO PMID:22307136
- Lamb3 (laminin subunit beta 3): ISO PMID:10964684
- Lamc2: ISO PMID:10964684; ISO from CTD PMID:30381462 | disease progression, ISO PMID:26180921
- Lep: ISO PMID:19033693
- Lgals1 (galectin 1): ISO from CTD PMID:17094902
- Lrp1b: ameliorates, ISO PMID:31164891
- Lrrc59: ISO from CTD PMID:30705370
- Lta: ISO PMID:9669810
- Ltf: ISO PMID:21532506
- Macir: ISO from CTD PMID:30705370
- Manf: susceptibility, ISO PMID:8971156
- Map2k1: ISO from ClinVar PMID:17704260; ISO from ClinVar PMID:18632602; ISO PMID:20951313; 1 more | ameliorates, ISO PMID:21514245
- Map2k2: ameliorates, ISO PMID:21514245
- Map2k4: ameliorates, ISO PMID:26165383
- Map2k7: exacerbates, ISO PMID:21317887 | susceptibility, ISO PMID:27861856
- Map3k1: severity, ISO PMID:21636554
- Map3k8: disease progression, ISO PMID:23533274; ISO PMID:28393206
- Mcl1: ISO PMID:24469836 | ameliorates, ISO PMID:32276600 | disease progression, ISO PMID:27264345; ISO PMID:29567880 | severity, ISO PMID:31662324
- Mdm2: ISO from CTD PMID:19941079
- Meox1: ISO from CTD PMID:34837450
- Met: ISO PMID:20519133; ISO PMID:20951313; ISO PMID:21277552; 1 more | disease progression, ISO PMID:24092988
- Mier3: ISO PMID:35117188
- Mif: ISO PMID:12576459
- Mill1: treatment, ISO PMID:23935919
- Mir107: ISO PMID:30280776
- Mir126a: ISO from CTD PMID:20097187
- Mir136: ISO PMID:31059060 | ameliorates, ISO PMID:34556984
- Mir145: ISO from CTD PMID:20097187
- Mir146a: ameliorates, ISO PMID:27494902 | severity, ISO PMID:27494902
- Mir154: treatment, ISO PMID:30780105
- Mir193a: ISO PMID:26655272 | ameliorates, ISO PMID:31205511
- Mir196a2: ISO PMID:21617338
- Mir205: ISO from CTD PMID:21563230
- Mir21: ISO PMID:22956424; ISO PMID:25477028; ISO PMID:33467964 | disease progression, ISO PMID:20223231; ISO PMID:20956945; ISO PMID:26880855
- Mir222: disease progression, ISO PMID:24955421; ISO PMID:30233216
- Mir223: severity, ISO PMID:29615147 | treatment, ISO PMID:29615147
- Mir29a: ISO from CTD PMID:22048643
- Mir29b1: treatment, ISO PMID:23591808
- Mir301a: ISO from CTD PMID:35305058
- Mir30c1: ISO from CTD PMID:20889907
- Mir31: ISO PMID:27777637
- Mir346: ISO from CTD PMID:27777383
- Mir377: ISO PMID:27874949
- Mir381: treatment, ISO PMID:29287202
- Mir484 (microRNA 484): ISO PMID:28982084 | disease progression, ISO PMID:28982084
- Mir497: ISO PMID:31115562
- Mir665: ISO PMID:32269632 | disease progression, ISO PMID:32269632
- Mir671: severity, ISO PMID:30664171
- Mki67: ameliorates, ISO PMID:31205511
- Mlh1 (mutL homolog 1): ISO PMID:32211850 | severity, ISO PMID:18370958
- Mmp1: ISO from CTD PMID:20471133
- Mmp11: ISO from CTD PMID:10741738
- Mmp2: severity, ISO PMID:17143501
- Mmp7: ISO PMID:19596921
- Mmp9: ISO from CTD PMID:21789004 | disease progression, ISO PMID:20704821
- Ms4a1: ISO from CTD PMID:22514692
- Msh2: ISO PMID:16783774; ISO PMID:32211850 | treatment, ISO PMID:20145178; ISO PMID:20458443; ISO PMID:28093084
- Msh3: treatment, ISO PMID:28093084
- Msh5 (mutS homolog 5): treatment, ISO PMID:28093084
- Mt3: ISO from CTD PMID:17043644
- Mtor: ISO from CTD PMID:30705370
- Myc (MYC proto-oncogene, bHLH transcription factor): ISO from CTD PMID:24688052
- Myd88: ISO PMID:31432177 | disease progression, ISO PMID:32010578
- Nat1: susceptibility, ISO PMID:18258609
- Ncaph (non-SMC condensin I complex, subunit H): ISO PMID:32945371
- Ncoa2 (nuclear receptor coactivator 2): ISO PMID:23144319
- Ncoa3: ISO from CTD PMID:20852035
- Ndc80: disease progression, ISO PMID:17079454
- Ndrg1 (N-myc downstream regulated 1): ISO from CTD PMID:15341671
- Nek2 (NIMA-related kinase 2): ISO from CTD PMID:28509438
- Nf1: ISO PMID:30280776
- Nf2: ISO PMID:21743150
- Nfe2l2: ISO from CTD PMID:22684020
- Nfkb1: ISO PMID:17899287 | susceptibility, ISO PMID:26221384
- Nnat: ISO from CTD PMID:17043644
- Notch3: ISO from CTD PMID:21994468
- Nqo1: ISO PMID:19596483; ISO from CTD PMID:21479364 | disease progression, ISO PMID:21479364
- Nr3c1: disease progression, ISO PMID:16806572
- Nras: ISO from ClinVar PMID:12727991
- Nrp1: disease progression, ISO PMID:25561764
- Nsd2: ISO PMID:34551195
- Nuf2: disease progression, ISO PMID:17079454
- Oip5-as1: ISO from CTD PMID:35044041
- Osmr: ISO from CTD PMID:15496427
- Oxtr: ISO from CTD PMID:17043644
- Paox: susceptibility, ISO PMID:31016788
- Pbrm1: disease progression, ISO PMID:32195359
- Pdpk1: disease progression, ISO PMID:25064732
- Pecam1: treatment, ISO PMID:23632475
- Pgam1: ISO from CTD PMID:17094902
- Phf11: ISO PMID:29796116
- Phgdh (phosphoglycerate dehydrogenase): ISO from CTD PMID:26482881
- Phlda2: ISO from CTD PMID:15496427
- Pik3ca: ISO from ClinVar PMID:15016963; ISO PMID:20951313; ISO PMID:21277552
- Plau: ISO PMID:20937265
- Plbd1 (phospholipase B domain containing 1): ISO from CTD PMID:15496427
- Plcg1: treatment, ISO PMID:33928024
- Pole (DNA polymerase epsilon, catalytic subunit): ameliorates, ISO PMID:32433714
- Ppia: ISO from CTD PMID:17094902
- Pramex1: ISO from CTD PMID:16179254
- Prdm14: ISO PMID:27777637 | disease progression, ISO PMID:23690269
- Prdx1: ISO from CTD PMID:17094902
- Prex2: ISO PMID:31711559
- Prkaa1: treatment, ISO PMID:23632475
- Prkcb: ISO PMID:28422739
- Prnp: disease progression, ISO PMID:39147880
- Prr13: ISO from CTD PMID:21157449
- Psat1: ISO from CTD PMID:26482881
- Pten: ISO PMID:20223231; ISO PMID:20951313; ISO PMID:22956424; 1 more
- Ptges: severity, ISO PMID:20592629
- Ptgis: severity, ISO PMID:16314486
- Ptgs2: severity, ISO PMID:20016751; ISO PMID:20592629 | treatment, ISO PMID:20145019
- Pthlh: ISO from CTD PMID:17676588
- Ptprb: ISO PMID:27314562 | disease progression, ISO PMID:27314562
- Pxn (paxillin): ISO from CTD PMID:21159652
- Pycard: ISO from CTD PMID:16778195
- Rad21: exacerbates, ISO PMID:32178590 | susceptibility, ISO PMID:28977903
- Rad52: susceptibility, ISO PMID:32401173
- Raf1: ISO from CTD PMID:16862215
- Rarb: ISO PMID:18349282; ISO PMID:23599765
- Rassf1: ISO from CTD PMID:18337602
- Rassf5: ISO PMID:20434789
- Rb1: ISO from CTD PMID:16862215
- Rbm7: ISO from CTD PMID:15496427
- Reck: ISO from CTD PMID:17233834
- Rela: ISO PMID:16287968
- Rheb: ISO from CTD PMID:20554106
- Rnf168: ISO from CTD PMID:34873829
- Robo1: IEP PMID:15264215
- Rora: severity, ISO PMID:35693292
- Ros1: ISO from CTD PMID:22215748
- Rrad: ISO from CTD PMID:17195088
- Rrm1: ISO from CTD PMID:21496433 | treatment, ISO PMID:19002265
- Rrm2: treatment, ISO PMID:19002265
- Runx1: disease progression, ISO PMID:26685324
- Runx2: ISO PMID:30780105
- Runx3: ISO PMID:18349282
- Rxrg: ISO PMID:20113835
- Scgb3a2: ISO PMID:20466451
- Sdc4 (syndecan 4): ISO from CTD PMID:22919003
- Sdha: susceptibility, ISO PMID:25576295
- Sdhc: exacerbates, ISO PMID:25576295
- Selenos: ISO from CTD PMID:20471133
- Serpinf1: ISO PMID:20230924
- Sftpb: susceptibility, ISO PMID:31016788
- Sftpd: disease progression, ISO PMID:20401612
- Shmt2: ISO from CTD PMID:26482881
- Sirt1: disease progression, ISO PMID:23702379
- Slc22a18: ISO PMID:25498886 | disease progression, ISO PMID:22237119
- Slc22a22: ISO from CTD PMID:30705370
- Slc34a2: ISO from CTD PMID:22617245
- Slc3a2: disease progression, ISO PMID:22110199 | severity, ISO PMID:24782339 | sexual dimorphism, ISO PMID:25084765
- Slc7a5: disease progression, ISO PMID:21187458 | treatment, ISO PMID:22110199
- Smad3: ISO PMID:25375657
- Smarca4 (SWI/SNF related BAF chromatin remodeling complex subunit ATPase 4): ISO PMID:15287030
- Snap47 (synaptosome associated protein 47): ISO from CTD PMID:34664776
- Socs1: disease progression, ISO PMID:31910343
- Socs2: ISO from CTD PMID:35305058
- Sod2 (superoxide dismutase 2): ISO from CTD PMID:11731445
- Sox30: disease progression, ISO PMID:32443323
- Sox4: severity, ISO PMID:16052521
- Spink1: ISO PMID:36194314
- Spop: ameliorates, ISO PMID:28927035
- Spp1: ISO PMID:16533775
- Srsf1: ISO PMID:20682707 | severity, ISO PMID:23071587
- Srsf2: ISO PMID:23071587
- Stat3 (signal transducer and activator of transcription 3): ISO from CTD PMID:21549414 | severity, ISO PMID:22977534
- Stat5b: disease progression, ISO PMID:25137041
- Stim1: ISO PMID:32184656
- Syp: ISO from CTD PMID:21595568
- Tab2: ISO PMID:34551195
- Tent5a: susceptibility, ISO PMID:25884493
- Tert: ISO from CTD PMID:21252717 | disease progression, ISO PMID:24679952; ISO PMID:27982019
- Tes: ameliorates, ISO PMID:28000866
- Tet2 (tet methylcytosine dioxygenase 2): ISO PMID:32554069
- Tgfa: ISO from CTD PMID:16230376
- Thbd: disease progression, ISO PMID:20607726
- Timp3: disease progression, ISO PMID:30233216
- Tk1: ISO PMID:15583816
- Tlr9: ISO PMID:15631627
- Tmem135: ISO from CTD PMID:30705370
- Tnf: ISO PMID:19505916; ISO PMID:9669810
- Tnfrsf1a: disease progression, ISO PMID:20824709 | severity, ISO PMID:20422457
- Top2a: disease progression, ISO PMID:26617887 | severity, ISO PMID:38806610 | treatment, ISO PMID:31797573
- Tp53: ISO from CTD PMID:17290066; ISO PMID:20951313 | treatment, ISO PMID:23632475
- Tp53bp1: ISO from CTD PMID:30705370
- Tp73: treatment, ISO PMID:21965272
- Trmt11: ISO from CTD PMID:30705370
- Ttr: disease progression, ISO PMID:31031974
- Tymp: ISO PMID:19671868
- Ubr5: exacerbates, ISO PMID:29944885
- Uchl1: ISO from CTD PMID:17094902
- Ugt1a1: treatment, ISO PMID:16636344
- Vdr: susceptibility, ISO PMID:27669215
- Vegfa: ISO from CTD PMID:15956251; ISO PMID:21481963 | disease progression, ISO PMID:22977534
- Wee1: ISO from CTD PMID:34664776
- Wrap53: disease progression, ISO PMID:30344734; ISO PMID:31281482
- Xpc: ISO from CTD PMID:27777383
- Xpo1: ameliorates, ISO PMID:31113936 | treatment, ISO PMID:24946002
- Xpo5: severity, ISO PMID:21799879
- Xrcc1: severity, ISO PMID:26345972 | susceptibility, ISO PMID:25308691; ISO PMID:26097609 | treatment, ISO PMID:15301704; ISO PMID:19157633; ISO PMID:19958624; 4 more
- Zfhx3: ameliorates, ISO PMID:32653938 | exacerbates, ISO PMID:23144151
- Zfp462: ISO from CTD PMID:29059373

Shown not to apply (4):
- Casp9 : no association, ISO PMID:17285546
- Cblb : no association, ISO PMID:29707316
- Clptm1l : no association, ISO PMID:24175795; ISO PMID:27982019
- Gc : no association, ISO PMID:27669215

Identifier: DOID:3908
Synonyms: non-small cell lung cancer; nonsmall cell lung cancer; non-small-cell lung carcinomas; NSCLC
Parent terms: is a bronchus carcinoma; is a lung carcinoma
Child terms with annotated genes: lung non-squamous non-small cell carcinoma (2); lung squamous cell carcinoma (1754); lung adenocarcinoma (348); lung large cell carcinoma (6)
